4-galactosyl-N-acetylglucosaminide 3-alpha-L-fucosyltransferase activity
Xenopus laevis, Gene Ontology annotations

Catalysis of the reaction: GDP-beta-L-fucose + beta-D-galactosyl-(1,4)-N-acetyl-D-glucosaminyl-R = GDP + 1,4-beta-D-galactosyl-(1,4)-[alpha-L-fucosyl-(1,3)]-N-acetyl-D-glucosaminyl-R.

Identifier: GO:0017083
Synonyms: galactoside 3-L-fucosyltransferase activity
Parent terms: is a alpha-(1->3)-fucosyltransferase activity
Aspect: molecular function
Evidence codes: IEA electronic annotation

Genes annotated directly: enables, IEA (4):
fut4.S, fut6.2.L, fut9.L, fut9.S
